# rna polymerase binding

Organism: Homo sapiens
Source: Harmonizome dataset GO Molecular Function Annotations 2015
Set type: molecular function

Interacting selectively and non-covalently with an RNA polymerase molecule or complex. (Gene Ontology, GO_0070063)

Genes (35):
- PER2 (period circadian regulator 2)
- PKN2 (protein kinase N2)
- RRN3 (RNA polymerase I transcription factor RRN3)
- TAF10 (TATA-box binding protein associated factor 10)
- AGO2 (argonaute RISC catalytic component 2)
- ZNF326 (zinc finger protein 326)
- CTR9 (CTR9 component of Paf1/RNA polymerase II complex)
- SMYD3 (SET and MYND domain containing 3)
- CCAR2 (cell cycle and apoptosis regulator 2)
- ELP3 (elongator acetyltransferase complex subunit 3)
- ANP32B (acidic nuclear phosphoprotein 32 family member B)
- RECQL5 (RecQ like helicase 5)
- SCAF8 (SR-related CTD associated factor 8)
- NEDD4 (NEDD4 E3 ubiquitin protein ligase)
- CDC73 (cell division cycle 73)
- MAF1 (MAF1 negative regulator of RNA polymerase III)
- PAF1 (PAF1 component of Paf1/RNA polymerase II complex)
- ELP2 (elongator acetyltransferase complex subunit 2)
- RTRAF (RNA transcription, translation and transport factor)
- ERBB2 (erb-b2 receptor tyrosine kinase 2)
- YTHDC2 (YTH N6-methyladenosine RNA binding protein C2)
- UVSSA (UV stimulated scaffold protein A)
- STOM (stomatin)
- PPIB (peptidylprolyl isomerase B)
- RPRD1B (regulation of nuclear pre-mRNA domain containing 1B)
- GSG1 (germ cell associated 1)
- ELP1 (elongator acetyltransferase complex subunit 1)
- AGO1 (argonaute RISC component 1)
- BIN1 (bridging integrator 1)
- WAC (WW domain containing adaptor with coiled-coil)
- SMYD2 (SET and MYND domain containing 2)
- WDHD1 (WD repeat and HMG-box DNA binding protein 1)
- ELP4 (elongator acetyltransferase complex subunit 4)
- PHRF1 (PHD and ring finger domains 1)
- PCF11 (PCF11 cleavage and polyadenylation factor subunit)

Link: http://amigo.geneontology.org/amigo/term/GO:0070063
